Organism: Homo sapiens
Source: Harmonizome dataset GeneRIF Biological Term Annotations
Set type: biological term
Association: gene-biological term associations from literature-supported statements describing functions of genes
Measurement: association by literature curation

Genes (2):
CHEK2 NR4A1

Set: rnf7
ring finger protein 7. The protein encoded by this gene is a highly conserved ring finger protein. It is an essential subunit of SKP1-cullin/CDC53-F box protein ubiquitin ligases, which are a part of the protein degradation machinery important for cell cycle progression and signal transduction. This protein interacts with, and is a substrate of, casein kinase II (CSNK2A1/CKII). The phosphorylation of this protein by CSNK2A1 has been shown to promote the degradation of IkappaBalpha (CHUK/IKK-alpha/IKBKA) and p27Kip1(CDKN1B). Alternatively spliced transcript variants encoding distinct isoforms have been reported. [provided by RefSeq, Jul 2008] (NCBI Entrez Gene Database, 9616)
